Gene class: Elevated expression in Platelets (cell type) (part 1 of 2)
Species: Homo sapiens
Database: Human Protein Atlas

Genes (780):
- ABCC3: (cell type enhanced, 720.9 nCPM)
- ABCC4: (cell type enhanced, 443.6 nCPM)
- ABHD17A: (cell type enhanced, 175.6 nCPM)
- ABHD4: (cell type enhanced, 125.7 nCPM)
- ABLIM3 (actin binding LIM protein family member 3): (cell type enhanced, 161.9 nCPM)
- ABO: (cell type enhanced, 35.2 nCPM)
- ABTB1: (cell type enhanced, 176.1 nCPM)
- ACCS: (cell type enhanced, 46.6 nCPM)
- ACCSL: (group enriched, 5.7 nCPM)
- ACRBP: (group enriched, 3356.0 nCPM)
- ACSBG1: (cell type enhanced, 73.2 nCPM)
- ACTB: (cell type enhanced, 18691.1 nCPM)
- ACTN1: (cell type enhanced, 1147.7 nCPM)
- ACTR3B: (cell type enhanced, 195.2 nCPM)
- ADGRE1: (cell type enhanced, 18.3 nCPM)
- ADIPOR1: (cell type enhanced, 617.5 nCPM)
- ADRA2A: (cell type enhanced, 118.5 nCPM)
- AGPAT1: (cell type enhanced, 9.9 nCPM)
- AKAP19: (cell type enhanced, 1847.3 nCPM)
- AKIRIN2: (cell type enhanced, 701.0 nCPM)
- ALOX12: (group enriched, 364.1 nCPM)
- AMD1: (cell type enhanced, 628.5 nCPM)
- AMFR: (cell type enhanced, 361.0 nCPM)
- AMIGO2: (cell type enhanced, 96.1 nCPM)
- ANK1: (cell type enhanced, 197.3 nCPM)
- ANKRD33B: (cell type enhanced, 241.6 nCPM)
- ANKRD55: (cell type enhanced, 80.7 nCPM)
- ANKRD9: (cell type enhanced, 240.6 nCPM)
- ANO6: (cell type enhanced, 1145.3 nCPM)
- AP2M1: (cell type enhanced, 520.9 nCPM)
- AP5S1: (cell type enhanced, 53.6 nCPM)
- APOBEC3C: (cell type enhanced, 5.7 nCPM)
- AQP10: (cell type enriched, 565.8 nCPM)
- ARF1: (cell type enhanced, 1412.8 nCPM)
- ARF3: (cell type enhanced, 36.7 nCPM)
- ARHGAP18: (cell type enhanced, 1275.8 nCPM)
- ARHGAP19: (cell type enhanced, 1.4 nCPM)
- ARHGAP21: (cell type enhanced, 596.7 nCPM)
- ARHGAP45: (cell type enhanced, 336.9 nCPM)
- ARHGAP6: (cell type enhanced, 543.3 nCPM)
- ARHGDIB: (cell type enhanced, 1664.1 nCPM)
- ARL6IP5: (cell type enhanced, 1164.6 nCPM)
- ARMCX3: (cell type enhanced, 283.0 nCPM)
- ARMCX6: (cell type enhanced, 12.6 nCPM)
- ARPC1B: (cell type enhanced, 2879.8 nCPM)
- ARPC4: (cell type enhanced, 28.1 nCPM)
- ARPC5: (cell type enhanced, 1465.3 nCPM)
- ARSH: (cell type enhanced, 2.8 nCPM)
- ASAH1: (cell type enhanced, 1184.3 nCPM)
- ASAP2: (cell type enhanced, 355.5 nCPM)
- ASB8: (cell type enhanced, 201.7 nCPM)
- ASF1B: (cell type enhanced, 1.4 nCPM)
- ATF4: (cell type enhanced, 502.3 nCPM)
- ATOSB: (cell type enhanced, 196.5 nCPM)
- ATP2A3: (cell type enhanced, 556.0 nCPM)
- ATXN7L3: (cell type enhanced, 54.8 nCPM)
- AVPR1A: (cell type enhanced, 53.8 nCPM)
- B2M: (cell type enhanced, 5107.2 nCPM)
- BAMBI: (cell type enhanced, 100.5 nCPM)
- BBC3: (cell type enhanced, 92.0 nCPM)
- BBLN: (cell type enhanced, 825.1 nCPM)
- BCL2L1: (cell type enhanced, 420.3 nCPM)
- BEND2: (group enriched, 313.7 nCPM)
- BEX3: (cell type enhanced, 1458.2 nCPM)
- BICD2: (cell type enhanced, 177.8 nCPM)
- BIN2: (cell type enhanced, 1232.5 nCPM)
- BMP6: (cell type enhanced, 343.8 nCPM)
- BNIP2: (cell type enhanced, 194.7 nCPM)
- BORCS6 (BLOC-1 related complex subunit 6): (cell type enhanced, 109.9 nCPM)
- BPIFB4: (cell type enhanced, 4.2 nCPM)
- BRD3: (cell type enhanced, 238.7 nCPM)
- BRD3OS: (cell type enhanced, 83.3 nCPM)
- BTBD6: (cell type enhanced, 102.7 nCPM)
- BTK (Bruton tyrosine kinase): (cell type enhanced, 272.5 nCPM)
- BTN3A2 (butyrophilin subfamily 3 member A2): (cell type enhanced, 115.4 nCPM)
- C11orf21: (cell type enhanced, 91.6 nCPM)
- C12orf76: (cell type enriched, 415.3 nCPM)
- C1orf198: (cell type enhanced, 167.9 nCPM)
- C21orf58: (cell type enhanced, 91.9 nCPM)
- CA2: (cell type enhanced, 722.8 nCPM)
- CALHM5: (cell type enhanced, 29.6 nCPM)
- CALM3: (cell type enhanced, 2983.7 nCPM)
- CAP1: (cell type enhanced, 1016.9 nCPM)
- CAPN1: (cell type enhanced, 663.4 nCPM)
- CAPN11: (cell type enhanced, 9.8 nCPM)
- CAPZA2: (cell type enhanced, 872.2 nCPM)
- CARD16: (cell type enhanced, 133.7 nCPM)
- CARD19: (cell type enhanced, 1064.4 nCPM)
- CARD8: (cell type enhanced, 132.4 nCPM)
- CASP3: (cell type enhanced, 224.6 nCPM)
- CASP4: (cell type enhanced, 229.8 nCPM)
- CATSPER1: (cell type enhanced, 36.6 nCPM)
- CAV3: (cell type enhanced, 19.8 nCPM)
- CAVIN2: (group enriched, 5719.2 nCPM)
- CBFA2T3: (cell type enhanced, 55.2 nCPM)
- CCDC85B: (cell type enhanced, 542.2 nCPM)
- CCL5: (group enriched, 118.1 nCPM)
- CCND3: (cell type enhanced, 1550.3 nCPM)
- CCNG1: (cell type enhanced, 566.7 nCPM)
- CCR4: (group enriched, 32.5 nCPM)
- CCRL2: (cell type enhanced, 19.8 nCPM)
- CCS: (cell type enhanced, 287.6 nCPM)
- CD109: (cell type enhanced, 136.9 nCPM)
- CD151: (cell type enhanced, 593.9 nCPM)
- CD200R1: (cell type enhanced, 42.5 nCPM)
- CD226: (cell type enriched, 1418.7 nCPM)
- CD36: (cell type enhanced, 531.9 nCPM)
- CD40LG (CD40 ligand): (cell type enhanced, 35.3 nCPM)
- CD68: (cell type enhanced, 35.1 nCPM)
- CD84: (cell type enhanced, 178.7 nCPM)
- CD99: (cell type enhanced, 1729.8 nCPM)
- CDK2AP1: (cell type enhanced, 307.7 nCPM)
- CDKL1: (cell type enhanced, 179.5 nCPM)
- CDKN1A: (cell type enhanced, 535.9 nCPM)
- CDKN2D: (cell type enhanced, 1542.5 nCPM)
- CEACAM4 (CEA cell adhesion molecule 4): (cell type enhanced, 2.8 nCPM)
- CELA1: (cell type enhanced, 4.2 nCPM)
- CENPT: (cell type enhanced, 142.6 nCPM)
- CERS2: (cell type enhanced, 400.4 nCPM)
- CFLAR: (cell type enhanced, 789.2 nCPM)
- CGRRF1: (cell type enhanced, 221.6 nCPM)
- CHMP6: (cell type enhanced, 236.8 nCPM)
- CHRNA2: (group enriched, 38.0 nCPM)
- CHST8: (cell type enhanced, 69.1 nCPM)
- CIROP: (group enriched, 2.8 nCPM)
- CLCN3: (cell type enhanced, 714.4 nCPM)
- CLDN5: (group enriched, 626.7 nCPM)
- CLEC1B: (group enriched, 1199.7 nCPM)
- CLEC2L: (cell type enhanced, 64.6 nCPM)
- CLEC4F: (cell type enhanced, 2.8 nCPM)
- CLIC1: (cell type enhanced, 313.8 nCPM)
- CLU: (cell type enhanced, 3677.9 nCPM)
- CMIP: (cell type enhanced, 895.9 nCPM)
- CMPK1: (cell type enhanced, 502.3 nCPM)
- CMTM5: (group enriched, 2685.0 nCPM)
- CMTM6: (cell type enhanced, 554.6 nCPM)
- CNST: (cell type enhanced, 1230.7 nCPM)
- COL24A1: (cell type enhanced, 127.5 nCPM)
- CORO1C (coronin 1C): (cell type enhanced, 541.3 nCPM)
- COTL1: (cell type enhanced, 978.7 nCPM)
- CPNE5: (cell type enhanced, 114.0 nCPM)
- CRBN: (cell type enhanced, 337.4 nCPM)
- CRYM: (cell type enhanced, 66.2 nCPM)
- CST7: (cell type enhanced, 172.5 nCPM)
- CTDSP1: (cell type enhanced, 146.7 nCPM)
- CTDSP2: (cell type enhanced, 214.7 nCPM)
- CTDSPL: (cell type enhanced, 580.4 nCPM)
- CTNS (cystinosin, lysosomal cystine transporter): (cell type enhanced, 134.0 nCPM)
- CTSA: (cell type enriched, 2264.3 nCPM)
- CTSW: (cell type enhanced, 293.7 nCPM)
- CTTN (cortactin): (cell type enhanced, 345.7 nCPM)
- CXCL5: (cell type enhanced, 150.4 nCPM)
- CYB5D2: (cell type enhanced, 149.5 nCPM)
- CYB5R1: (cell type enhanced, 304.7 nCPM)
- CYREN: (cell type enhanced, 159.5 nCPM)
- DAB2: (cell type enhanced, 847.3 nCPM)
- DAPP1: (cell type enhanced, 816.2 nCPM)
- DBN1: (cell type enhanced, 99.9 nCPM)
- DBNL: (cell type enhanced, 371.1 nCPM)
- DCK: (cell type enhanced, 79.2 nCPM)
- DCLRE1A: (group enriched, 66.3 nCPM)
- DCSTAMP: (cell type enhanced, 4.2 nCPM)
- DCUN1D3: (cell type enhanced, 1.4 nCPM)
- DERA: (cell type enhanced, 463.3 nCPM)
- DGKD: (cell type enhanced, 186.3 nCPM)
- DIAPH1: (cell type enhanced, 825.1 nCPM)
- DIPK1B: (cell type enhanced, 126.9 nCPM)
- DMTN: (group enriched, 624.5 nCPM)
- DMWD: (cell type enhanced, 15.5 nCPM)
- DNM3: (cell type enhanced, 764.0 nCPM)
- DOK1: (cell type enhanced, 87.4 nCPM)
- DOK2: (cell type enhanced, 559.2 nCPM)
- DOLPP1: (cell type enhanced, 26.8 nCPM)
- DPY19L1: (cell type enhanced, 222.7 nCPM)
- E2F1: (cell type enhanced, 142.4 nCPM)
- EFHC2: (cell type enhanced, 115.7 nCPM)
- EGFL7: (cell type enhanced, 382.4 nCPM)
- EGLN2: (cell type enhanced, 2.8 nCPM)
- EHD3: (cell type enhanced, 273.4 nCPM)
- EIF1B (eukaryotic translation initiation factor 1B): (cell type enhanced, 625.1 nCPM)
- EIF2AK1: (cell type enhanced, 1348.7 nCPM)
- ELK3: (cell type enhanced, 269.0 nCPM)
- ELOVL7: (cell type enhanced, 466.5 nCPM)
- EMC3 (ER membrane protein complex subunit 3): (cell type enhanced, 715.5 nCPM)
- EMD: (cell type enhanced, 198.5 nCPM)
- EMP3: (cell type enhanced, 891.0 nCPM)
- ENDOD1: (cell type enriched, 695.2 nCPM)
- ENKUR: (cell type enhanced, 172.2 nCPM)
- ENSG00000241489: (cell type enhanced, 1.4 nCPM)
- ENSG00000255730: (cell type enhanced, 33.7 nCPM)
- ENSG00000282988: (cell type enhanced, 89.0 nCPM)
- ENSG00000284931: (group enriched, 46.3 nCPM)
- ENSG00000285404: (cell type enhanced, 19.7 nCPM)
- ENSG00000288796: (group enriched, 2444.8 nCPM)
- EPOR: (cell type enhanced, 98.8 nCPM)
- ERICH1 (glutamate rich 1): (cell type enhanced, 310.5 nCPM)
- ERV3-1: (cell type enriched, 109.9 nCPM)
- ESAM (endothelial cell adhesion molecule): (group enriched, 1018.0 nCPM)
- ESM1 (endothelial cell specific molecule 1): (cell type enhanced, 7.1 nCPM)
- ETFA: (cell type enhanced, 913.4 nCPM)
- EVA1B: (cell type enhanced, 214.0 nCPM)
- EXOC3L2 (exocyst complex component 3 like 2): (cell type enhanced, 32.5 nCPM)
- F13A1 (coagulation factor XIII A chain): (group enriched, 2650.3 nCPM)
- F2R: (cell type enriched, 557.2 nCPM)
- F2RL3: (group enriched, 108.8 nCPM)
- FAH: (cell type enhanced, 425.8 nCPM)
- FAM110A: (cell type enhanced, 260.0 nCPM)
- FAM32A: (cell type enhanced, 161.9 nCPM)
- FAM78A: (cell type enhanced, 38.1 nCPM)
- FASTKD5: (group enriched, 5.6 nCPM)
- FAXDC2: (cell type enhanced, 708.0 nCPM)
- FBRS (fibrosin): (cell type enhanced, 140.9 nCPM)
- FBXO48: (cell type enhanced, 21.2 nCPM)
- FCER1G: (cell type enhanced, 917.9 nCPM)
- FCHO1: (cell type enhanced, 25.3 nCPM)
- FERMT3 (FERM domain containing kindlin 3): (group enriched, 2366.1 nCPM)
- FGFR1OP2: (cell type enhanced, 258.7 nCPM)
- FHL3: (cell type enhanced, 62.0 nCPM)
- FHOD1: (cell type enhanced, 40.9 nCPM)
- FKBP1A: (cell type enhanced, 33.8 nCPM)
- FKBP1B: (group enriched, 129.2 nCPM)
- FKBP8: (cell type enhanced, 649.9 nCPM)
- FKBPL: (cell type enhanced, 2.8 nCPM)
- FLI1: (cell type enhanced, 244.1 nCPM)
- FLNA: (cell type enhanced, 2360.7 nCPM)
- FNTB: (cell type enhanced, 132.4 nCPM)
- FRMD3: (cell type enhanced, 458.4 nCPM)
- FSIP1: (cell type enhanced, 139.2 nCPM)
- FURIN: (cell type enhanced, 217.2 nCPM)
- FUT1: (cell type enhanced, 12.7 nCPM)
- FXYD5: (cell type enhanced, 470.4 nCPM)
- FYB1: (cell type enhanced, 899.6 nCPM)
- G6PD: (cell type enhanced, 160.3 nCPM)
- GABARAPL2: (cell type enhanced, 692.3 nCPM)
- GABRD: (cell type enhanced, 12.7 nCPM)
- GAS2L1: (cell type enriched, 1048.5 nCPM)
- GATA1: (cell type enhanced, 209.1 nCPM)
- GATA2: (cell type enhanced, 176.8 nCPM)
- GCOM1: (cell type enhanced, 11.2 nCPM)
- GCSAML: (cell type enhanced, 82.9 nCPM)
- GFI1B: (cell type enhanced, 456.8 nCPM)
- GGTA1: (cell type enhanced, 425.1 nCPM)
- GIPC3 (GIPC PDZ domain containing family member 3): (group enriched, 19.7 nCPM)
- GJA4: (cell type enhanced, 38.1 nCPM)
- GLA (galactosidase alpha): (cell type enhanced, 427.4 nCPM)
- GLOD5: (cell type enhanced, 107.6 nCPM)
- GMFG (glia maturation factor gamma): (cell type enhanced, 453.9 nCPM)
- GMIP: (cell type enhanced, 69.1 nCPM)
- GMPR: (cell type enhanced, 763.1 nCPM)
- GNA13: (cell type enhanced, 283.8 nCPM)
- GNAS: (cell type enhanced, 3230.5 nCPM)
- GNAZ: (group enriched, 338.4 nCPM)
- GNB5: (cell type enhanced, 222.1 nCPM)
- GNG11: (cell type enriched, 6640.8 nCPM)
- GNG8: (group enriched, 191.5 nCPM)
- GP1BA: (group enriched, 320.9 nCPM)
- GP5: (group enriched, 25.3 nCPM)
- GP6: (cell type enhanced, 15.5 nCPM)
- GP9: (cell type enriched, 3990.4 nCPM)
- GPR174: (cell type enhanced, 9.8 nCPM)
- GPSM3: (cell type enhanced, 14.0 nCPM)
- GPX1: (cell type enhanced, 273.3 nCPM)
- GRAP2: (cell type enriched, 1719.7 nCPM)
- GRK6 (G protein-coupled receptor kinase 6): (cell type enhanced, 79.0 nCPM)
- GSTM1: (cell type enhanced, 4.2 nCPM)
- GSTO1: (cell type enhanced, 2523.3 nCPM)
- GTF3C6: (cell type enhanced, 488.7 nCPM)
- GTPBP2: (cell type enhanced, 276.7 nCPM)
- GUCY1B1: (cell type enhanced, 535.8 nCPM)
- H1-2: (cell type enhanced, 2148.3 nCPM)
- H1-6 (H1.6 linker histone, cluster member): (cell type enhanced, 1.4 nCPM)
- H2AC11: (cell type enhanced, 71.9 nCPM)
- H2AC18: (cell type enhanced, 1.4 nCPM)
- H2AC6: (cell type enriched, 6283.4 nCPM)
- H2AC8: (cell type enhanced, 278.1 nCPM)
- H2AJ: (cell type enhanced, 1246.8 nCPM)
- H2BC11: (cell type enriched, 1971.2 nCPM)
- H2BC12: (cell type enhanced, 32.4 nCPM)
- H2BC15: (cell type enhanced, 105.8 nCPM)
- H2BC17: (cell type enhanced, 11.3 nCPM)
- H2BC21: (cell type enhanced, 531.6 nCPM)
- H2BC4: (cell type enhanced, 492.4 nCPM)
- H2BC5: (cell type enhanced, 270.0 nCPM)
- H2BC8: (cell type enhanced, 147.0 nCPM)
- H2BC9: (cell type enhanced, 79.0 nCPM)
- H3-3A: (cell type enhanced, 816.9 nCPM)
- H3C10 (H3 clustered histone 10): (cell type enriched, 1032.0 nCPM)
- H3C12: (cell type enhanced, 67.9 nCPM)
- H4C12: (cell type enhanced, 2.8 nCPM)
- H4C14: (cell type enriched, 35.2 nCPM)
- H4C8: (cell type enhanced, 190.2 nCPM)
- HACD4: (cell type enhanced, 500.0 nCPM)
- HBQ1: (cell type enhanced, 105.5 nCPM)
- HCST: (cell type enhanced, 348.5 nCPM)
- HEMGN (hemogen): (cell type enhanced, 412.4 nCPM)
- HEXIM2: (cell type enhanced, 124.2 nCPM)
- HFE: (cell type enhanced, 22.6 nCPM)
- HGD: (cell type enhanced, 143.5 nCPM)
- HHEX: (cell type enhanced, 155.5 nCPM)
- HLA-A: (cell type enhanced, 739.3 nCPM)
- HLA-B: (cell type enhanced, 301.6 nCPM)
- HLA-C: (cell type enhanced, 288.5 nCPM)
- HLA-E: (cell type enhanced, 271.6 nCPM)
- HLA-F: (cell type enhanced, 132.1 nCPM)
- HMG20B: (cell type enhanced, 359.3 nCPM)
- HPSE: (cell type enhanced, 242.0 nCPM)
- HSDL1: (cell type enhanced, 60.6 nCPM)
- HTATIP2 (HIV-1 Tat interactive protein 2): (cell type enhanced, 295.8 nCPM)
- HTR3B: (cell type enhanced, 2.8 nCPM)
- ICAM2: (cell type enhanced, 608.1 nCPM)
- IFI27L1: (cell type enhanced, 169.0 nCPM)
- IFI27L2: (cell type enhanced, 395.4 nCPM)
- IFNAR2-IL10RB: (cell type enhanced, 1.4 nCPM)
- IGF2BP3: (cell type enhanced, 278.4 nCPM)
- IGHV1-3: (group enriched, 2.8 nCPM)
- IGHV4-34: (group enriched, 2.8 nCPM)
- IGLV3-9: (group enriched, 2.8 nCPM)
- IKBKG: (cell type enhanced, 15.5 nCPM)
- IL6ST: (cell type enhanced, 681.9 nCPM)
- IL9: (cell type enriched, 1.4 nCPM)
- ILK: (cell type enhanced, 1249.4 nCPM)
- INAFM2: (cell type enriched, 385.2 nCPM)
- INF2: (cell type enhanced, 435.7 nCPM)
- ING4: (cell type enhanced, 126.8 nCPM)
- INKA1: (cell type enhanced, 258.8 nCPM)
- INKA2: (cell type enhanced, 319.8 nCPM)
- IPO11: (cell type enhanced, 132.1 nCPM)
- IRX3 (iroquois homeobox 3): (cell type enhanced, 234.2 nCPM)
- ISCA1: (cell type enhanced, 307.3 nCPM)
- ITGA2B: (cell type enriched, 3636.4 nCPM)
- ITGB1 (integrin subunit beta 1): (cell type enhanced, 1111.7 nCPM)
- ITGB3: (cell type enriched, 76.0 nCPM)
- ITGB5: (cell type enhanced, 419.7 nCPM)
- ITM2A: (cell type enhanced, 145.1 nCPM)
- ITM2B: (cell type enhanced, 5581.7 nCPM)
- ITPRID2: (cell type enhanced, 286.5 nCPM)
- JAK3: (cell type enhanced, 70.3 nCPM)
- JAM3: (cell type enhanced, 216.5 nCPM)
- JSRP1: (group enriched, 94.6 nCPM)
- KCNA3: (cell type enhanced, 486.4 nCPM)
- KCNA7: (cell type enhanced, 2.8 nCPM)
- KCNE3: (cell type enhanced, 66.5 nCPM)
- KCNJ4: (cell type enhanced, 14.2 nCPM)
- KCNK6: (cell type enhanced, 159.5 nCPM)
- KCNMB1: (cell type enhanced, 57.5 nCPM)
- KCTD10: (cell type enhanced, 94.7 nCPM)
- KCTD20: (cell type enhanced, 539.9 nCPM)
- KIAA0513: (cell type enhanced, 400.9 nCPM)
- KIAA1191: (cell type enhanced, 129.9 nCPM)
- KIAA1586: (cell type enhanced, 72.2 nCPM)
- KIF2A: (group enriched, 1557.0 nCPM)
- KIFAP3: (cell type enhanced, 395.1 nCPM)
- KIFC3: (cell type enhanced, 268.0 nCPM)
- KLF9 (KLF transcription factor 9): (cell type enhanced, 422.6 nCPM)
- KLHDC8B: (cell type enriched, 388.1 nCPM)
- KLHL35: (cell type enhanced, 26.8 nCPM)
- KLHL6: (cell type enhanced, 168.1 nCPM)
- LAMTOR1: (cell type enhanced, 2059.1 nCPM)
- LANCL3: (cell type enhanced, 217.5 nCPM)
- LAT: (cell type enhanced, 9.8 nCPM)
- LDLRAP1: (cell type enriched, 537.4 nCPM)
- LEPROT: (cell type enhanced, 22.6 nCPM)
- LGALS12 (galectin 12): (group enriched, 243.0 nCPM)
- LGALS8: (cell type enhanced, 187.8 nCPM)
- LGALSL: (cell type enhanced, 923.1 nCPM)
- LIMS1: (cell type enhanced, 4077.6 nCPM)
- LMTK1 (lemur tail kinase 1): (cell type enhanced, 138.6 nCPM)
- LOXL3: (cell type enhanced, 25.3 nCPM)
- LPAR5 (lysophosphatidic acid receptor 5): (cell type enhanced, 55.1 nCPM)
- LRP12: (cell type enhanced, 176.6 nCPM)
- LRRC70: (cell type enhanced, 1.4 nCPM)
- LRRC8D: (cell type enhanced, 45.2 nCPM)
- LRTOMT: (cell type enhanced, 7.1 nCPM)
- LSM1: (cell type enhanced, 184.5 nCPM)
- LTBP1: (cell type enhanced, 536.8 nCPM)
- LXN: (cell type enhanced, 131.4 nCPM)
- LY6G5C (lymphocyte antigen 6 family member G5C): (cell type enhanced, 8.5 nCPM)
- LY6G6D: (cell type enriched, 2.8 nCPM)
- LY6G6F: (cell type enriched, 518.8 nCPM)
- LY6G6F-LY6G6D (LY6G6F-LY6G6D readthrough): (cell type enhanced, 1.4 nCPM)
- LYL1 (LYL1 basic helix-loop-helix family member): (cell type enhanced, 697.1 nCPM)
- MACIR: (cell type enhanced, 121.6 nCPM)
- MAD2L1BP (MAD2L1 binding protein): (cell type enhanced, 98.9 nCPM)
- MADD: (cell type enhanced, 218.8 nCPM)
- MAGED2 (MAGE family member D2): (cell type enhanced, 332.3 nCPM)
- MAN2A2: (cell type enhanced, 128.2 nCPM)
- MAP1A: (cell type enhanced, 329.6 nCPM)
- MAP2K3: (cell type enhanced, 329.5 nCPM)
- MAP3K7CL: (cell type enriched, 739.8 nCPM)
- MAP4K2: (cell type enhanced, 85.9 nCPM)
- MAPRE1: (cell type enhanced, 287.6 nCPM)
- MARCHF2: (group enriched, 1774.5 nCPM)
- MAVS (mitochondrial antiviral signaling protein): (cell type enhanced, 182.0 nCPM)
- MAX: (cell type enhanced, 1720.1 nCPM)
- MAZ: (cell type enhanced, 12.6 nCPM)
- MCM2: (cell type enhanced, 28.2 nCPM)
- MCUR1: (cell type enhanced, 317.4 nCPM)
